Gene set: mmu-miR-345-3p
Species: Mus musculus
Database: Enrichr library miRTarBase 2017
Set type: experimentally supported targets of a microRNA
Resource: http://mirtarbase.mbc.nctu.edu.tw/

Genes (14):
Rcan2, Adat1, Abcd3, Cdk5r1, Cwc25, Slamf8, Tbl2, Magee2, Ermn, Nwd1, Ldlr, Atp8b1, Braf, Ildr2
